# EPAS1 (endothelial PAS domain protein 1)

Organism: Homo sapiens
Source: ChIP-Atlas target genes
Method: ChIP-seq peaks within 1 kb of the transcription start site, averaged over public experiments; at most 1,000 genes are listed

Genes ranked by mean peak score (1000):
ALDOA, LDHA, P4HA1, BHLHE40, KDM4B, PPP1R3C, HILPDA, MTRNR2L8, PLOD2, SLC16A3, KDM3A, PGAM1, ARLN, NOL3, PDK1, POFUT4, AK4, ENO1, SEC61G, CYREN, MTRNR2L2, PFKFB4, DARS1, TFRC, STC2,
ALKBH5, HPCAL1, CLK3, ZNF292, BNIP3L, PGK1, OXSM, NGLY1, TNIP1, OSMR, LRP2BP, ANKRD37, RNMT, MIMS1, TNFRSF10D, NARF, GAPDH, BNIP3, DEAF1, MIF, SPIDR, KCTD11, RBPJ, GTF2IRD2B, MXI1,
FAM162A, MIX23, GBE1, WDR45B, NIBAN2, INSIG2, ERO1A, RGPD2, RGPD1, VEGFA, SYTL2, ZNHIT1, PLOD3, FEM1C, PLEKHA2, PSMA1, HES1, SRSF7, STC1, CTDSP1, ZBTB25, ZBTB1, LOC100289561, LONP1, CATSPERD,
CA9, NAMPT, KDM2B, VKORC1, EGLN1, ENO2, CTDP1, AKAP10, MAP3K2, CSRNP1, SERPINE1, SNAPC3, EIF4A3, NAT10, PKM, FAM13A, AMOTL2, LY6K, FSCN1, ENOSF1, HK2, FOSL2, NCOA5, ARHGAP45, BRD4,
NUP58, CASC3, ITGB2, PFKL, VDAC1, XXYLT1, CCDC107, FBXO42, GDF5, CEP250, AGAP11, IFT70A, TMEM18, FBXO17, RUNX1, PAM, PNRC1, P4HB, DDIT4, UBE3C, MRPL34, FGF11, IBA57, PPFIA4, ZNF611,
HK1, SAP30, TPI1, RIT1, MTRNR2L9, RIPK4, NPPB, ETS1, AK2, CPOX, RORA, ZNF653, APOLD1, DNAJC30, BUD23, SCD, SOS1, C18orf63, VAPB, KRCC1, STAT6, USP32, RELL2, HDAC3, CLK2,
TMEM45A, TMSB10, CFLAR, YEATS2, SERTAD2, MXRA7, EMSY, ADGRG1, BCKDK, CITED2, GTF2IRD2, CDC73, GPRC5A, VDAC2, ATRN, CRY1, GOLGA1, TMEM248, TRMU, HDHD5, EED, KCNN1, HM13, TENT4A, PGM1,
AVPI1, NOCT, DENND1A, BIN1, PPP4R3B, POM121, NREP, APLN, PTP4A2, WDR62, THAP8, RAVER1, MTHFR, CLCN6, TFG, EOLA1, TMEM144, SRSF4, EIF4H, KDM4C, ZC3HAV1L, YWHAG, GPN3, FAM216A, RNF19A,
RUVBL2, GYS1, ATP5PO, NCKIPSD, CRKL, SLC35E1, SMAP2, ZNF84, MNMIP1, GOLT1A, NUDT18, FAM193A, CABIN1, POM121C, ITPK1, NMNAT1, LZIC, SLC39A14, SERTAD1, ARRDC2, MAFF, PNPLA8, FGGY, ENKUR, TLE1,
ABCB6, OPA3, UBE2V2, TEF, POR, TRIOBP, MPI, FNTB, RMI1, HNRNPK, EOLA2, GAPVD1, SLX1B, SLX1A, PPP1CB, BOLA2B, BOLA2, NFIL3, SIAH2, DUS3L, PPP2R5B, BCL6, KAT6B, GUK1, RSPH3,
FBL, PCGF5, GPT2, PPP1R3E, MGAT5B, KMT2E, ITFG2, KIFC1, UBB, RPL3, FAM156B, FAM156A, FADS2, ZBTB37, MC1R, PRICKLE3, IPO13, FAM219A, PRKAG2, SYNC, RABEP1, CRABP2, TEAD1, PPAN-P2RY11, PPAN,
COX20, USP28, ADAP1, DHRS3, TSKU, TOMM20, AGRN, PFKP, AXL, GFOD1, MRPL45, ZCCHC8, PAFAH2, TPD52, KXD1, MTCH2, SLC6A6, SYTL3, EIF3D, RASSF1, TBC1D17, AKT1S1, BHLHE41, SET, BOLA2-SMG1P6,
TBC1D22A, HRH1, P4HA2, UBE2Q1, SRRM2, HIF3A, METTL23, JMJD6, TCAF2, SRSF3, SLC60A2, DOT1L, ARID3C, PSMC4, B9D1, RAB6A, HSPA9, FAM174C, TULP3, LAP3, EXOSC5, BCKDHA, STK32C, LRRC27, MAML1,
DTWD2, DDX50, PLCXD1, RNF220, NUCLEOLIN, ATG9A, ANKZF1, KCNK3, LATS2, UPRT, RBL1, MMP24OS, MMP24-AS1-EDEM2, RLF, TUBA8, BMI1, RFESD, SLC7A5, PICALM, CCNG2, KRR1, TTLL10, SLBP, LSM14B, SNX12,
NCOA7, RELA, MAP2K7, RBKS, BABAM2, WSB1, CDKN2C, PDIA3, TRIT1, GPR39, C16orf96, RAD51B, WDR54, C2orf81, WDR74, DHX40, KANSL1, SLC2A1, RNF24, LOC100287896, LIPT2, MAP2K1, WRNIP1, COX5A, NOTCH2NLC,
DAG1, LOX, PDAP1, BUD31, PLIN2, POLR2H, TMED7-TICAM2, TMED7, MZF1, PPP1R13L, PRMT2IP, TRMT2A, RANBP1, SH3BP4, CYP1B1, UNK, TBL2, IFT140, CRAMP1, ISG20, AGGF1, DHRS13, TLCD3A, PLEC, HSD3B7,
PARK7, CDK4, SNX11, JUN, STON2, DDX41, MUC1, XPNPEP1, TAOK1, CFAP36, NT5C, SLC25A45, PRR7, PKP4, SLC35E2B, ZNF425, ZNF398, KMT5B, ZNF613, HMGCL, FAM117B, CSTF1, AURKA, PPP1R3B, NBN,
PDIA6, PRELID2, ZNF891, ZNF10, USP37, CNOT9, RBX1, IMP3, ZNF596, WDR89, TRIM33, RPF2, RBM8A, PYGL, NR1D2, NKIRAS1, HNRNPD, UFSP2, ADAM17, PDK3, RXRA, ASPH, ARL4A, FIGNL1, CBX8,
NPM1, GLIS2, DENR, MAPK7, SEC24A, SPOP, SMYD3, CLPX, CFDP1, HEXA, TOB1, ELF3, PPP1R21, ARHGEF37, SMAP1, PISD, NOTCH2NLA, SPRY1, ZNF652, TRAM1, RPH3AL, TGIF2-RAB5IF, TGIF2, GPR160, ZBTB4,
POLR2A, AGTPBP1, ATAD2, MEFV, RBFOX2, PKD1, BRD3OS, WDFY2, TIMM21, FBXO15, MZT2A, PRKRIP1, RAB20, CXXC1, PTGES3, CALHM6, NUDT15, CIPC, LAMTOR5, NOTCH2, USP16, RIN1, RNH1, ABCA3, BTG1,
PLEKHA1, TK1, FHIP1B, KMT2A, MAPK13, HMGN2, SMAD7, TBCD, USP34, PPP1R8, TTLL12, TANC2, TMEM263, SLX9, PPP1R15B, JARID2, PPP6R1, TRIB1, CYBA, KPNA3, MSANTD3, CUL9, CNOT8, SRI, PARP16,
INSIG1, NEDD4L, ZNF217, FASTKD4, AIG1, POLR2J3, CCL28, KCNJ15, NRF1, SPAG4, SMYD2, CYCS, CDCA7L, SRSF6, NR1H2, TXNDC17, KIAA0753, PIH1D1, R3HCC1L, ZNF547, TRAPPC2B, MMACHC, EIF4A1, CCDC163, ATXN7L2,
NME1-NME2, NME1, SMARCC1, MAN2C1, TAGLN2, TTC21B, SETBP1, PTBP1, PPP3CB, HPN, DERL1, BAX, KDM7A, TXNDC11, SLC35E2A, H4C15, H4C14, GBA1, PUM2, H2BC26, H2AC25, FZD5, PPP1R14B, EPB41L1, EIF2AK3,
S100A13, AMZ1, AJUBA, DCAF1, RNF187, MT2A, LGALS1, DTNB, SAMD4B, DDX42, CCDC47, SNX3, ODAD1, ELP3, PLD6, IMMP2L, EIF1, SF3B2, PDCD6IP, SCARB1, JUND, CHAMP1, MTRNR2L10, AGPAT5, ZNF148,
ZNF141, VWCE, PDXP, CCN2, PGLS, NDST1, MICAL2, FXYD2, FAM110C, TBC1D32, PPP1R3G, CIC, SUMO2, PARP2, CCDC183, MRPL28, VIPAS39, C1orf174, AHSA1, MEA1, KLHDC3, FANK1, ADGRL1, IMMT, SGF29,
TXLNA, YIF1B, UBA6, TET2, AHCYL2, ATP6V0D1, LTBP3, TMEM250, CDK18, ZNF770, CD109, KRT17, RPS20, RCOR1, NOLC1, UBAP2L, LTAP1, MEF2D, CCM2, TMEM184A, STX6, CAMKK1, SPHK2, RPL18, SH2D4A,
PHC2, UBE2Z, FZR1, EMC9, H2AC19, H2AC18, WWC2, PPP2R1A, RICTOR, FGFR4, THOC6, HCFC1R1, PDCD6, ZC3H10, NFYC, CANX, UCKL1, DUSP1, SYT12, BIRC6, CHTOP, DYRK1A, NFE2L1, NDUFS7, ZKSCAN2,
HERC3, TRIM9, ORAI3, LSM12, CCR7, DOCK7, CDH16, CFAP73, PKP3, ATG101, PPME1, C2CD3, MTRNR2L6, PCBP1, PIP4K2B, MIB2, NDRG1, NNMT, H3C15, H3C14, NSFL1C, SBNO1, MRPL38, SURF4, PFKFB3,
TNFRSF12A, SP1, SIX5, KLHDC7A, CAVIN3, PUS7, PPP1R16A, ATG10, S100A10, OGDH, OST4, KCNAB2, ASPSCR1, SEC14L1, MXD4, LARP4B, MALT1, CREM, NEURL2, CTSA, TMEM191C, PLCG1, UBE2D3, LMLN, DRC9,
FAM107B, CISD2, MAP3K8, PCIF1, LUC7L2, GNB2, TOP3A, SMCR8, RAB4B, MRPL17, SRSF1, NCBP2AS2, NCBP2, AHCY, ALDOC, PIK3R1, TEC, MTR, CYC1, SSNA1, ANAPC2, GTPBP8, PRKRA, PJVK, PTDSS1,
MTERF3, FMC1-LUC7L2, FMC1, DHX15, ZNF558, COQ9, CIAPIN1, PRKCSH, ODAD3, DNAJB12, ZNF33A, ADPRS, SEC24C, USP48, CYBC1, STAT3, S100A2, PPIA, HIPK3, RCOR3, PAXBP1, HSPB2, CRYAB, ERCC1, ASB9,
TRIB3, SRRM1, PHLDA1, EEF1A1, MGAT1, FAM168A, CAV1, ZNF337, TNFRSF14, UBE2B, CDKL3, DYRK1B, B3GAT3, ATXN2L, ADAR, SMIM11B, SMIM11, RELT, SUN2, POU2F1, ASL, SIRT4, LRRC37A3, SAMD1, INTS13,
FGFR1OP2, MPP2, ZNF740, CSAD, SZRD1, ZNG1E, SPRYD7, PHRF1, BRWD1, USE1, MYH7B, MRPL40, HIRA, GSS, SRCAP, LOC730183, NR1D1, MLH3, CSRP2, UGT2B7, TFAP4, NADK, IFIT5, GCAT, ATXN7L3,
C2orf42, NRSN2, SRSF2, MFSD11, ALDH18A1, ADCK5, LOC101928841, VGLL4, BAZ1B, CUTA, CIART, TFPT, SENP8, PRPF31, MYO9A, H3-3B, GABARAPL1, EEF1AKMT4-ECE2, EEF1AKMT4, ALG3, SCAF11, RNF121, LOC100133315, PPP1CA, ZNF8,
PHPT1, UNC13B, NADK2, CCDC9, ZNF335, KRT80, ASB6, PAAF1, COA4, CAPZA2, PER3, MSH3, DHFR, ASCC1, ANAPC16, TIAL1, TMEM185B, ZNF3, BDH1, SPG21, PDXDC1, SOCS5, SEMA4B, METTL26, RAPGEF6,
CHMP2A, ARMH3, TMEM179B, RNF217, TSPAN4, SREBF2, RAB7A, PLK3, ANAPC11, ALYREF, PRR19, PAFAH1B3, SNAPIN, ITGB1BP1, CPSF3, LMNA, PRKCE, GNA13, MT1X, DDX21, BSG, RYBP, TRPC4AP, SPRED1, PCBP2,
METTL13, CLTC, RAB1A, PES1, NOTCH2NLB, MTF2, RABGEF1, THEM6, PTPN14, ZBTB18, PCBP3, GORASP2, ING1, THAP4, ATG4B, WDPCP, MDH1, DDIT3, ASH1L, GDI2, NCAPH2, LMF2, HAGH, FAHD1, ZSCAN22,
EIF4EBP1, TTC9C, HNRNPUL2, PIM1, RHEB, TP53, TMEM41A, GABARAPL2, ZNG1C, AHCTF1, SULT6B1, CEBPZOS, KDM2A, HIP1, ZCWPW1, UBE2N, RSRP1, MEPCE, PDS5B, ARHGAP28, TFEB, SYDE1, CHSY1, KPNB1, GLI2,
NAPA, HEXIM2, ERCC6L2, ZBTB35, LZTS2, RNF183, HDAC7, C1orf159, UBA5, ACAD11, PRKAA2, TMEM191B, NOD2, MBD3, TRIM39, PIP5KL1, DIXDC1, SLC16A1, MED11, DST, RALGDS, SLTM, PPP2R5E, SLC35A4, HTRA2,
APBB3, GPR68, DUSP3, TEN1, SLFN12, ACOX1, USP36, PTGER4, FHIP1A, TMEM87B, STK35, NTAQ1, ZNF628, SNRNP70, SCAP, LZTR1, ILF2, LEKR1, KLF11, TRIM37, ZNF687, RPL27, RAD23A, HELZ, CCDC110
